positive regulation of T cell mediated immunity
Sus scrofa, Gene Ontology annotations

Any process that activates or increases the frequency, rate, or extent of T cell mediated immunity.

Identifier: GO:0002711
Synonyms: positive regulation of T lymphocyte mediated immunity; positive regulation of T-cell mediated immunity; positive regulation of T-lymphocyte mediated immunity; up regulation of T cell mediated immunity; up-regulation of T cell mediated immunity; upregulation of T cell mediated immunity
Parent terms: is a positive regulation of lymphocyte mediated immunity; is a regulation of T cell mediated immunity; is a positive regulation of adaptive immune response based on somatic recombination of immune receptors built from immunoglobulin superfamily domains
Regulates: positively regulates T cell mediated immunity
Child terms with annotated genes: positive regulation of type IV hypersensitivity (1); positive regulation of T cell mediated cytotoxicity (16); positive regulation of T cell cytokine production (15); positive regulation of T cell mediated immune response to tumor cell (5)
Aspect: biological process
Evidence codes: IEA electronic annotation

Genes annotated directly (1):
- ZBTB1 (zinc finger and BTB domain containing 1): involved in, IEA

Further genes annotated to more specific terms (36):
A0A286ZLI7, A0A287A642, A0A287B6K9, AZGP1, CD1.1, CD1B, CD1D, CD1E, CD81, DENND1B, FBXO38, HSPD1, IL12A, IL12B, IL18, IL18R1, IL1B, IL1R1, IL23A, IL4, K7GLN3, KLHL22, LOC100521998, LOC106508817, MALT1,
PRKAA1, RSAD2, SECTM1, SLAMF1, SLC22A13, TBX21, TRAF2, TRAF6, ULBP1, XCL1, ZP3
